Organism: Homo sapiens
Source: Harmonizome dataset DrugBank Drug Targets
Set type: drug
Association: protein-drug associations by manual literature curation
Measurement: association by literature curation

Genes (7):
CYP2C19 CYP2C9 CYP3A5 CYP3A7 FMO1 FMO3 PTGS1

Gene list: Voriconazole
A triazole-based antifungal agent used for the treatment of esophageal candidiasis, invasive pulmonary aspergillosis, and serious fungal infections caused by Scedosporium apiospermum and Fusarium spp. It is an inhibitor of cytochrome P450 2C9 (CYP2C9) and CYP3A4. (Chemical Entities of Biological Interest Ontology, CHEBI_10023)
Link: http://www.drugbank.ca/drugs/DB00582
